Organism: Homo sapiens
Source: miEAA, GO Annotations indirect mature

microRNAs (684):
hsa-let-7a-5p hsa-let-7b-5p hsa-let-7c-3p hsa-let-7c-5p hsa-miR-1-3p hsa-miR-100-5p hsa-miR-103a-2-5p hsa-miR-103a-3p hsa-miR-105-5p hsa-miR-106a-5p hsa-miR-106b-5p hsa-miR-107 hsa-miR-10a-5p hsa-miR-10b-5p hsa-miR-1180-3p hsa-miR-1183 hsa-miR-1184 hsa-miR-1185-5p hsa-miR-1202 hsa-miR-1205 hsa-miR-1207-5p hsa-miR-1227-3p hsa-miR-1228-5p hsa-miR-122b-5p hsa-miR-1231
hsa-miR-1233-5p hsa-miR-1234-3p hsa-miR-1237-3p hsa-miR-1237-5p hsa-miR-1238-3p hsa-miR-124-3p hsa-miR-1243 hsa-miR-1247-3p hsa-miR-1248 hsa-miR-1249-5p hsa-miR-1253 hsa-miR-1255a hsa-miR-1255b-5p hsa-miR-125a-3p hsa-miR-125a-5p hsa-miR-125b-5p hsa-miR-1260a hsa-miR-1260b hsa-miR-1262 hsa-miR-1266-3p hsa-miR-1267 hsa-miR-1272 hsa-miR-1273h-5p hsa-miR-1275 hsa-miR-1277-5p
hsa-miR-128-3p hsa-miR-1281 hsa-miR-1286 hsa-miR-1294 hsa-miR-1296-5p hsa-miR-1299 hsa-miR-1301-3p hsa-miR-1304-3p hsa-miR-1304-5p hsa-miR-130a-3p hsa-miR-130b-3p hsa-miR-1321 hsa-miR-1323 hsa-miR-1324 hsa-miR-133a-5p hsa-miR-134-3p hsa-miR-1343-3p hsa-miR-136-5p hsa-miR-138-1-3p hsa-miR-138-5p hsa-miR-139-5p hsa-miR-141-5p hsa-miR-142-3p hsa-miR-144-3p hsa-miR-145-5p
hsa-miR-147a hsa-miR-148a-3p hsa-miR-148b-3p hsa-miR-149-3p hsa-miR-149-5p hsa-miR-151a-5p hsa-miR-152-3p hsa-miR-155-5p hsa-miR-15a-5p hsa-miR-15b-3p hsa-miR-15b-5p hsa-miR-16-2-3p hsa-miR-16-5p hsa-miR-17-5p hsa-miR-181d-3p hsa-miR-1825 hsa-miR-1827 hsa-miR-183-5p hsa-miR-186-3p hsa-miR-186-5p hsa-miR-188-3p hsa-miR-18a-3p hsa-miR-18a-5p hsa-miR-1909-3p hsa-miR-190a-3p
hsa-miR-1910-3p hsa-miR-1914-3p hsa-miR-1914-5p hsa-miR-193a-5p hsa-miR-193b-3p hsa-miR-195-3p hsa-miR-195-5p hsa-miR-196a-5p hsa-miR-196b-5p hsa-miR-197-3p hsa-miR-199a-5p hsa-miR-199b-5p hsa-miR-19a-3p hsa-miR-19b-3p hsa-miR-200b-3p hsa-miR-200c-3p hsa-miR-203a-3p hsa-miR-204-5p hsa-miR-206 hsa-miR-208a-5p hsa-miR-208b-5p hsa-miR-20a-5p hsa-miR-20b-3p hsa-miR-20b-5p hsa-miR-21-5p
hsa-miR-211-5p hsa-miR-2110 hsa-miR-2115-3p hsa-miR-216a-5p hsa-miR-216b-5p hsa-miR-218-5p hsa-miR-219b-3p hsa-miR-22-3p hsa-miR-221-3p hsa-miR-222-3p hsa-miR-223-5p hsa-miR-2276-3p hsa-miR-2278 hsa-miR-23a-3p hsa-miR-23a-5p hsa-miR-23b-3p hsa-miR-23b-5p hsa-miR-24-3p hsa-miR-2467-3p hsa-miR-2467-5p hsa-miR-25-3p hsa-miR-25-5p hsa-miR-26a-5p hsa-miR-26b-5p hsa-miR-27b-5p
hsa-miR-28-5p hsa-miR-2861 hsa-miR-296-3p hsa-miR-297 hsa-miR-29a-3p hsa-miR-29a-5p hsa-miR-29b-1-5p hsa-miR-29b-3p hsa-miR-29c-3p hsa-miR-301a-3p hsa-miR-301b-3p hsa-miR-302c-5p hsa-miR-302f hsa-miR-3065-3p hsa-miR-30a-5p hsa-miR-30b-3p hsa-miR-30c-1-3p hsa-miR-30c-2-3p hsa-miR-30e-5p hsa-miR-31-5p hsa-miR-3116 hsa-miR-3119 hsa-miR-3120-5p hsa-miR-3124-3p hsa-miR-3125
hsa-miR-3127-3p hsa-miR-3137 hsa-miR-3139 hsa-miR-3148 hsa-miR-3152-3p hsa-miR-3154 hsa-miR-3155a hsa-miR-3155b hsa-miR-3158-5p hsa-miR-3160-3p hsa-miR-3162-3p hsa-miR-3163 hsa-miR-3165 hsa-miR-3166 hsa-miR-3169 hsa-miR-3173-3p hsa-miR-3175 hsa-miR-3177-5p hsa-miR-3184-3p hsa-miR-3184-5p hsa-miR-3188 hsa-miR-3190-3p hsa-miR-3190-5p hsa-miR-3191-5p hsa-miR-3192-5p
hsa-miR-3194-3p hsa-miR-3194-5p hsa-miR-3198 hsa-miR-32-3p hsa-miR-32-5p hsa-miR-3202 hsa-miR-320a-3p hsa-miR-320b hsa-miR-323a-3p hsa-miR-324-3p hsa-miR-324-5p hsa-miR-326 hsa-miR-328-3p hsa-miR-329-3p hsa-miR-330-5p hsa-miR-331-3p hsa-miR-335-5p hsa-miR-337-3p hsa-miR-338-3p hsa-miR-342-3p hsa-miR-34a-5p hsa-miR-34b-3p hsa-miR-34c-3p hsa-miR-3529-3p hsa-miR-3605-5p
hsa-miR-361-3p hsa-miR-361-5p hsa-miR-3611 hsa-miR-3612 hsa-miR-3613-3p hsa-miR-362-3p hsa-miR-3622b-5p hsa-miR-3646 hsa-miR-3654 hsa-miR-3658 hsa-miR-3659 hsa-miR-3663-3p hsa-miR-3664-3p hsa-miR-3665 hsa-miR-3666 hsa-miR-3667-3p hsa-miR-3668 hsa-miR-367-5p hsa-miR-3671 hsa-miR-3675-3p hsa-miR-3678-3p hsa-miR-3679-5p hsa-miR-3686 hsa-miR-3689a-3p hsa-miR-3689b-3p
hsa-miR-3689c hsa-miR-3689d hsa-miR-3714 hsa-miR-371a-5p hsa-miR-371b-5p hsa-miR-372-5p hsa-miR-373-5p hsa-miR-376c-3p hsa-miR-377-5p hsa-miR-378a-3p hsa-miR-383-3p hsa-miR-3909 hsa-miR-3915 hsa-miR-3916 hsa-miR-3924 hsa-miR-3925-3p hsa-miR-3926 hsa-miR-3927-3p hsa-miR-3928-3p hsa-miR-3929 hsa-miR-3934-5p hsa-miR-3938 hsa-miR-3941 hsa-miR-3942-3p hsa-miR-3972
hsa-miR-3975 hsa-miR-409-5p hsa-miR-423-5p hsa-miR-424-5p hsa-miR-425-5p hsa-miR-4252 hsa-miR-4253 hsa-miR-4254 hsa-miR-4257 hsa-miR-4259 hsa-miR-4265 hsa-miR-4267 hsa-miR-4268 hsa-miR-4270 hsa-miR-4271 hsa-miR-4272 hsa-miR-4274 hsa-miR-4275 hsa-miR-4276 hsa-miR-4280 hsa-miR-4284 hsa-miR-4287 hsa-miR-4289 hsa-miR-429 hsa-miR-4295
hsa-miR-4296 hsa-miR-4309 hsa-miR-4316 hsa-miR-4318 hsa-miR-4319 hsa-miR-432-5p hsa-miR-4322 hsa-miR-4423-5p hsa-miR-4433a-3p hsa-miR-4441 hsa-miR-4443 hsa-miR-4447 hsa-miR-4468 hsa-miR-4469 hsa-miR-4472 hsa-miR-4476 hsa-miR-4478 hsa-miR-4481 hsa-miR-4485-5p hsa-miR-4486 hsa-miR-4487 hsa-miR-4488 hsa-miR-4496 hsa-miR-4505 hsa-miR-4510
hsa-miR-4519 hsa-miR-4524b-3p hsa-miR-4533 hsa-miR-4537 hsa-miR-454-3p hsa-miR-455-3p hsa-miR-4640-5p hsa-miR-4648 hsa-miR-4649-3p hsa-miR-4652-3p hsa-miR-4654 hsa-miR-4655-5p hsa-miR-4659a-3p hsa-miR-4659b-3p hsa-miR-4661-3p hsa-miR-4662a-3p hsa-miR-4662a-5p hsa-miR-4665-5p hsa-miR-4666a-5p hsa-miR-4668-5p hsa-miR-4677-3p hsa-miR-4684-5p hsa-miR-4685-3p hsa-miR-4693-3p hsa-miR-4694-5p
hsa-miR-4695-5p hsa-miR-4697-5p hsa-miR-4699-5p hsa-miR-4701-3p hsa-miR-4706 hsa-miR-4707-5p hsa-miR-4710 hsa-miR-4712-3p hsa-miR-4712-5p hsa-miR-4716-3p hsa-miR-4722-5p hsa-miR-4724-5p hsa-miR-4725-3p hsa-miR-4726-5p hsa-miR-4728-3p hsa-miR-4728-5p hsa-miR-4731-5p hsa-miR-4736 hsa-miR-4739 hsa-miR-4740-5p hsa-miR-4743-3p hsa-miR-4745-5p hsa-miR-4747-5p hsa-miR-4749-5p hsa-miR-4755-5p
hsa-miR-4756-3p hsa-miR-4756-5p hsa-miR-4762-5p hsa-miR-4763-3p hsa-miR-4768-3p hsa-miR-4768-5p hsa-miR-4769-5p hsa-miR-4772-3p hsa-miR-4775 hsa-miR-4779 hsa-miR-4781-3p hsa-miR-4781-5p hsa-miR-4786-5p hsa-miR-4787-5p hsa-miR-4789-3p hsa-miR-4789-5p hsa-miR-4793-3p hsa-miR-4795-3p hsa-miR-4797-5p hsa-miR-4799-5p hsa-miR-484 hsa-miR-485-5p hsa-miR-490-3p hsa-miR-493-3p hsa-miR-496
hsa-miR-497-5p hsa-miR-498-5p hsa-miR-4999-3p hsa-miR-5001-3p hsa-miR-5006-3p hsa-miR-5009-3p hsa-miR-5010-3p hsa-miR-5011-5p hsa-miR-504-5p hsa-miR-505-3p hsa-miR-508-5p hsa-miR-5088-3p hsa-miR-510-5p hsa-miR-5100 hsa-miR-511-3p hsa-miR-511-5p hsa-miR-512-5p hsa-miR-515-5p hsa-miR-5186 hsa-miR-5187-5p hsa-miR-518c-5p hsa-miR-518e-3p hsa-miR-5194 hsa-miR-5195-5p hsa-miR-5196-5p
hsa-miR-5197-3p hsa-miR-5197-5p hsa-miR-519a-3p hsa-miR-519b-3p hsa-miR-519c-3p hsa-miR-519d-3p hsa-miR-519d-5p hsa-miR-519e-5p hsa-miR-520a-5p hsa-miR-520d-5p hsa-miR-520g-3p hsa-miR-520h hsa-miR-525-5p hsa-miR-526b-3p hsa-miR-539-5p hsa-miR-545-3p hsa-miR-548ag hsa-miR-548ai hsa-miR-548an hsa-miR-548ba hsa-miR-548c-3p hsa-miR-548e-5p hsa-miR-548m hsa-miR-548o-3p hsa-miR-548s
hsa-miR-550b-2-5p hsa-miR-551b-5p hsa-miR-552-3p hsa-miR-552-5p hsa-miR-556-5p hsa-miR-558 hsa-miR-5580-3p hsa-miR-5581-3p hsa-miR-5582-3p hsa-miR-5584-3p hsa-miR-5586-3p hsa-miR-5587-3p hsa-miR-5589-5p hsa-miR-567 hsa-miR-568 hsa-miR-5680 hsa-miR-5682 hsa-miR-5683 hsa-miR-5689 hsa-miR-5690 hsa-miR-5693 hsa-miR-5695 hsa-miR-570-3p hsa-miR-570-5p hsa-miR-5700
hsa-miR-571 hsa-miR-572 hsa-miR-574-5p hsa-miR-5787 hsa-miR-580-3p hsa-miR-598-3p hsa-miR-603 hsa-miR-605-5p hsa-miR-607 hsa-miR-6077 hsa-miR-6079 hsa-miR-6086 hsa-miR-6089 hsa-miR-6124 hsa-miR-6127 hsa-miR-6128 hsa-miR-6129 hsa-miR-613 hsa-miR-6130 hsa-miR-6131 hsa-miR-6132 hsa-miR-6133 hsa-miR-6134 hsa-miR-615-3p hsa-miR-616-5p
hsa-miR-619-3p hsa-miR-623 hsa-miR-625-3p hsa-miR-625-5p hsa-miR-646 hsa-miR-6499-3p hsa-miR-650 hsa-miR-6501-5p hsa-miR-6508-3p hsa-miR-6510-5p hsa-miR-6511a-5p hsa-miR-6511b-5p hsa-miR-6512-3p hsa-miR-6516-5p hsa-miR-652-3p hsa-miR-656-5p hsa-miR-660-3p hsa-miR-661 hsa-miR-665 hsa-miR-671-3p hsa-miR-6720-5p hsa-miR-6722-3p hsa-miR-6722-5p hsa-miR-6731-5p hsa-miR-6733-3p
hsa-miR-6734-3p hsa-miR-6734-5p hsa-miR-6735-3p hsa-miR-6736-3p hsa-miR-6736-5p hsa-miR-6738-5p hsa-miR-6742-3p hsa-miR-6744-5p hsa-miR-6749-3p hsa-miR-6750-5p hsa-miR-6751-5p hsa-miR-6752-5p hsa-miR-6754-5p hsa-miR-6756-3p hsa-miR-6757-5p hsa-miR-6759-5p hsa-miR-676-5p hsa-miR-6760-5p hsa-miR-6763-3p hsa-miR-6764-3p hsa-miR-6765-5p hsa-miR-6770-5p hsa-miR-6771-3p hsa-miR-6776-5p hsa-miR-6777-5p
hsa-miR-6778-3p hsa-miR-6778-5p hsa-miR-6779-5p hsa-miR-6780a-5p hsa-miR-6780b-5p hsa-miR-6783-3p hsa-miR-6783-5p hsa-miR-6784-5p hsa-miR-6785-5p hsa-miR-6787-3p hsa-miR-6788-3p hsa-miR-6788-5p hsa-miR-6791-3p hsa-miR-6794-5p hsa-miR-6795-3p hsa-miR-6796-3p hsa-miR-6796-5p hsa-miR-6797-5p hsa-miR-6799-5p hsa-miR-6803-5p hsa-miR-6804-5p hsa-miR-6807-5p hsa-miR-6808-5p hsa-miR-6809-3p hsa-miR-6811-3p
hsa-miR-6811-5p hsa-miR-6813-3p hsa-miR-6815-5p hsa-miR-6816-3p hsa-miR-6817-3p hsa-miR-6818-5p hsa-miR-6822-5p hsa-miR-6824-3p hsa-miR-6826-3p hsa-miR-6828-5p hsa-miR-6829-3p hsa-miR-6831-5p hsa-miR-6832-3p hsa-miR-6833-3p hsa-miR-6833-5p hsa-miR-6835-5p hsa-miR-6836-3p hsa-miR-6836-5p hsa-miR-6838-5p hsa-miR-6842-5p hsa-miR-6845-3p hsa-miR-6846-5p hsa-miR-6848-5p hsa-miR-6849-3p hsa-miR-6851-5p
hsa-miR-6852-3p hsa-miR-6852-5p hsa-miR-6859-5p hsa-miR-6862-5p hsa-miR-6865-5p hsa-miR-6867-3p hsa-miR-6867-5p hsa-miR-6868-3p hsa-miR-6871-3p hsa-miR-6872-3p hsa-miR-6873-3p hsa-miR-6875-3p hsa-miR-6876-5p hsa-miR-6878-5p hsa-miR-6880-5p hsa-miR-6883-5p hsa-miR-6884-5p hsa-miR-6887-3p hsa-miR-6888-3p hsa-miR-6888-5p hsa-miR-6889-5p hsa-miR-6890-3p hsa-miR-6891-5p hsa-miR-6893-5p hsa-miR-6895-3p
hsa-miR-7-5p hsa-miR-708-5p hsa-miR-7106-5p hsa-miR-7107-5p hsa-miR-7109-5p hsa-miR-7110-3p hsa-miR-7110-5p hsa-miR-7113-3p hsa-miR-7114-5p hsa-miR-7150 hsa-miR-7160-5p hsa-miR-744-3p hsa-miR-744-5p hsa-miR-7515 hsa-miR-760 hsa-miR-765 hsa-miR-766-3p hsa-miR-767-5p hsa-miR-769-3p hsa-miR-770-5p hsa-miR-7703 hsa-miR-7706 hsa-miR-7847-3p hsa-miR-7851-3p hsa-miR-7853-5p
hsa-miR-7854-3p hsa-miR-7855-5p hsa-miR-7974 hsa-miR-7977 hsa-miR-7978 hsa-miR-8065 hsa-miR-8066 hsa-miR-8071 hsa-miR-8075 hsa-miR-8080 hsa-miR-8084 hsa-miR-8085 hsa-miR-8485 hsa-miR-873-5p hsa-miR-875-3p hsa-miR-877-3p hsa-miR-887-5p hsa-miR-890 hsa-miR-891b hsa-miR-892c-5p hsa-miR-922 hsa-miR-92a-2-5p hsa-miR-92a-3p hsa-miR-92b-3p hsa-miR-93-3p
hsa-miR-93-5p hsa-miR-935 hsa-miR-939-3p hsa-miR-940 hsa-miR-944 hsa-miR-9500 hsa-miR-98-5p hsa-miR-99a-5p hsa-miR-99b-3p

microRNA set: chaperone-mediated protein folding (GO:0061077)
